Organism: Mus musculus
Source: miEAA, miRPathDB GO Biological process mature

microRNAs (1):
mmu-miR-16-5p

microRNA set: establishment of mitotic spindle localization
